# congenital abnormalities

Organism: Homo sapiens
Source: Harmonizome dataset GAD Gene-Disease Associations
Set type: disease
Association: gene-disease associations curated from genetic association studies
Measurement: genetic association by data aggregation from genome-wide association and other genetic association studies

Genes (9):
- BMP5 (bone morphogenetic protein 5)
- CBS (cystathionine beta-synthase)
- GSC (goosecoid homeobox)
- HOXA11 (homeobox A11)
- HOXD11 (homeobox D11)
- MTHFR (methylenetetrahydrofolate reductase)
- MTR (5-methyltetrahydrofolate-homocysteine methyltransferase)
- MTRR (5-methyltetrahydrofolate-homocysteine methyltransferase reductase)
- XK (X-linked Kx blood group antigen, Kell and VPS13A binding protein)
